RAB4B-EGLN2 (Homo sapiens): relations recorded in curated interaction databases

RAB4B-EGLN2 interacts with HNRNPH1 (BioGRID) [PMID 26760575]; TRIM25 (BioGRID) [PMID 29117863].